Organism: Nakaseomyces glabratus CBS 138
Source: Gene Ontology annotations
Aspect: cellular component
Evidence codes: IEA electronic annotation; TAS traceable author statement

Genes annotated directly (2):
- GPI14 (glycosylphosphatidylinositol-alpha 1,4 mannosyltransferase I): located in, TAS PMID:41295199
- PBN1 (Pbn1p): located in, TAS PMID:41295199; IEA

Genes annotated directly: located in, IEA (16):
- CAGL0L02343g
- CAGL0H05731g
- ERG9 (bifunctional farnesyl-diphosphate farnesyltransferase/squalene synthase)
- CAGL0I00330g
- CAGL0M08448g
- CAGL0I04312g
- CAGL0L07216g
- CAGL0H07117g
- CAGL0H04543g
- CAGL0H01485g
- PMT2 (dolichyl-phosphate-mannose-protein mannosyltransferase PMT2)
- CAGL0C03069g
- CAGL0M00220g
- CAGL0G01188g
- CAGL0K04147g
- CAGL0H06919g

Further genes annotated to more specific terms (6):
- CAGL0A04191g
- CWH43 (Cwh43p)
- CAGL0H00220g
- CAGL0K12760g
- CAGL0F03597g
- CWH41 (mannosyl-oligosaccharide glucosidase)

GO term: endoplasmic reticulum membrane
The lipid bilayer surrounding the endoplasmic reticulum.
Identifier: GO:0005789
Synonyms: ER membrane
Parent terms: is a organelle membrane; part of nuclear outer membrane-endoplasmic reticulum membrane network; part of endoplasmic reticulum subcompartment
Child terms with annotated genes: glycosylphosphatidylinositol-N-acetylglucosaminyltransferase (GPI-GnT) complex (1); rough endoplasmic reticulum membrane (1); GPI-anchor transamidase complex (1); lumenal side of endoplasmic reticulum membrane (1); perinuclear endoplasmic reticulum membrane (2)
